# gga-miR-1630

Organism: Gallus gallus
Source: miRDB v6.0
Method: targets predicted by MirTarget, scored from 50 to 100; a score above 80 is most likely real

Predicted targets, score 80 to 90 (87):
SNX12, SIK1, SMG5, SLC4A4, LOC420965, SOX5, ATP2A3, ULK2, CSMD3, ASZ1, MORC4, ADSS1, CAPN7, TWIST2, ANAPC5, PLCXD3, CBP7I1, CNOT8, CDK6, CREB1, RGS8, CNKSR2, FGD6, FBXL14, CCSER1,
C3orf70, IPO5, KCNJ6, TP53BP2, ZZZ3, NOX3, PTP4A3, CHST13, MRPS33, RPRD1B, LARP6, CKAP5, P2RY10, TCHP, KRAS, ACER2, EBF2, FAM161A, KCNT2, EFHC1, NOTCH1, DCLRE1B, SEPTIN5, MBTPS2, LOC423240,
DACT2, FAM155A, NABP1, FBXO45, DAB2IP, MFNG, SOGA1, PDZRN4, KIAA0753, CBP8G1, PPP1R36, CBP7J1, FBLN7, CCSER2, EXOC2, PDGFB, KIF6, KRT5, GXYLT1, C20H20ORF24, CHMP7, GGA3, ARF1, SON, MTSS1L,
MAN2A1, ERICH1, PPP4R3A, MPC2, ZNF384, UBE2H, SMIM8, TGFB2, RBM11, REPS2, CCDC174, GNAZ

Predicted targets, score 90 to 100 (28):
ANKRD12, APAF1, ATF7IP, CHRNA6, CNR1, CST3, CTBPL, DOCK10, ERBB4, FAM172BP, KCNMA1, LYRM1, MAP2K2, MAP3K9, MBOAT1, NFE2L1, PABIR1, PLS3, PRKCA, RAB8B, SLMAP, SNX25, STXBP6, TCF3, TMCC3,
TXNDC9, UBE4B, ZIC2

Transcript models since retired from RefSeq, score 80 or more (77):
XM_015276409, XM_015288148, XM_015287969, XM_015287966, XM_015290450, XM_015294809, XM_015290204, XM_015300386, XM_015299192, XM_015288157, XM_015284958, XM_015276562, XM_015294807, XM_015290225, XM_015288147, XM_015284052, XM_015278261, XM_004947452, XM_015290451, XM_001233229, XM_015284837, XM_015278973, XM_015276408, XM_001233227, XM_015288164,
XM_015299182, XM_015279208, XM_015284057, XM_015288151, XM_015290456, XM_417645, XM_015299764, XM_015290218, XM_015293770, XM_015299183, XM_015278958, XM_015279212, XM_004936424, XM_015294808, XM_015276407, XM_015290453, XM_015290455, XM_015288175, XM_015279813, XM_015298319, XM_015288153, XM_015288155, XM_015287974, XM_015284635, XM_004948746,
XM_015284526, XM_015278187, XM_015294806, XM_015285688, XM_015288169, XM_015288177, XM_015287032, XM_015288150, XM_003640519, XM_015284968, XM_015284948, XM_015288190, XM_015294165, XM_015290449, XM_424842, XM_015294810, XM_015276406, XM_015275439, XM_015279211, XM_015275241, XM_004949174, XM_015290457, XM_015292238, XM_015276405, XM_015288180,
XM_015288156, XM_015276104
